protein homodimerization activity (GO:0042803)
Caenorhabditis elegans, WormEnrichr library GO Molecular Function 2018

Set type: genes annotated to a Gene Ontology molecular function

Genes (41):
ace-2, ace-3, app-1, asns-1, asns-2, ced-9, cep-1, cps-6, daf-37, dct-1, dkf-2, frg-1, gcy-14, glo-2, golg-5, hars-1, him-4, him-6, hlh-1, hlh-2, ipla-1, laf-1, lat-1, lin-32, M18.3,
madd-2, msh-2, rde-4, sel-10, smu-1, sod-1, sod-2, sod-3, sop-2, ssp-19, syd-2, syg-2, syp-1, ttr-52, vps-25, wrn-1
